DPP3
Homo sapiens, Harmonizome dataset Pathway Commons Protein-Protein Interactions

dipeptidyl-peptidase 3. This gene encodes a protein that is a member of the M49 family of metallopeptidases. This cytoplasmic protein binds a single zinc ion with its zinc-binding motif (HELLGH) and has post-proline dipeptidyl aminopeptidase activity, cleaving Xaa-Pro dipeptides from the N-termini of proteins. Increased activity of this protein is associated with endometrial and ovarian cancers. Alternatively spliced transcript variants have been found for this gene. [provided by RefSeq, Feb 2012] (NCBI Entrez Gene Database, 10072)

Link: http://www.ncbi.nlm.nih.gov/gene/10072
Set type: interacting protein
Association: protein-protein associations from low-throughput or high-throughput protein-protein interaction data
Measurement: association by data aggregation

Genes (52):
ALDOA, AP2B1, APP, ARCN1, ASS1, ATP5F1C, CLINT1, CLPB, COPG1, CUL1, DLD, DSTN, ETF1, GET4, HSPA8, KEAP1, LIG4, MAD2L1, MAX, MAZ, MCMBP, MMP2, NDRG1, NHLRC2, NIBAN2,
NIPSNAP2, OSBPL10, PEPD, PFAS, PGAM5, POT1, RBM45, SAP18, SASS6, SGTA, SLK, SMS, SQSTM1, SRRM2, SUMO2, TAF1, TERF1, TERF2IP, TINF2, TMEM160, TNFAIP8, TRIP6, TSC22D4, UBC, VWA8,
WRNIP1, ZC3H18
